GO term: presynaptic active zone
Species: Sus scrofa
Database: Gene Ontology annotations
Description: A specialized region of the plasma membrane and cell cortex of a presynaptic neuron; encompasses a region of the plasma membrane where synaptic vesicles dock and fuse, and a specialized cortical cytoskeletal matrix.
Identifier: GO:0048786
Synonyms: pre-synaptic active zone; presynaptic specialization
Parent terms: is a cellular anatomical structure; part of presynapse
Child terms with annotated genes: presynaptic active zone membrane (20); presynaptic active zone cytoplasmic component (7)
Aspect: cellular component
Evidence codes: IBA biological aspect of ancestor; IEA electronic annotation; ISS sequence or structural similarity

Genes annotated directly (5):
- DAO (D-amino acid oxidase): located in, IEA; ISS
- FZD3 (frizzled class receptor 3): colocalizes with, IEA
- GAD1 (glutamate decarboxylase 1): is active in, IBA | located in, IEA
- RAB3A (RAB3A, member RAS oncogene family): located in, IEA; ISS
- SYP (synaptophysin): is active in, IBA; IEA

Genes annotated directly: is active in, IEA (4):
PI4K2A, TRAPPC4, TRIO, VPS11

Genes annotated directly: located in, IEA (6):
- EGFLAM (EGF like, fibronectin type III and laminin G domains)
- SV2A (synaptic vesicle glycoprotein 2A)
- BSN (bassoon presynaptic cytomatrix protein)
- A0A287BRA2
- SLC32A1 (solute carrier family 32 member 1)
- F1SBX0

Genes annotated directly: is active in, IBA (8):
ARHGAP44, LOC110261667, PNISR, PPFIA1, PPFIA2, PPFIA3, PPFIA4, PPFIBP2

Further genes annotated to more specific terms (25):
- A0A287A4G3
- CACNA1A (calcium voltage-gated channel subunit alpha1 A)
- CACNA2D1 (calcium voltage-gated channel auxiliary subunit alpha2delta 1)
- CACNA2D3 (calcium voltage-gated channel auxiliary subunit alpha2delta 3)
- CPLX3 (complexin 3)
- CTNNB1 (catenin beta 1)
- ERC1 (ELKS/RAB6-interacting/CAST family member 1)
- ERC2 (ELKS/RAB6-interacting/CAST family member 2)
- HCN1 (hyperpolarization activated cyclic nucleotide gated potassium channel 1)
- ITGA3 (integrin subunit alpha 3)
- KCTD12 (potassium channel tetramerization domain containing 12)
- KCTD16 (potassium channel tetramerization domain containing 16)
- KCTD8 (potassium channel tetramerization domain containing 8)
- LPAR2 (lysophosphatidic acid receptor 2)
- LRFN3 (leucine rich repeat and fibronectin type III domain containing 3)
- NRXN1 (neurexin 1)
- NRXN3 (neurexin 3)
- NTM (neurotrimin)
- NTNG2 (netrin G2)
- OTOF (otoferlin)
- RIMBP2 (RIMS binding protein 2)
- RIMS1 (regulating synaptic membrane exocytosis 1)
- RIMS3 (regulating synaptic membrane exocytosis 3)
- STX11 (syntaxin 11)
- STX2 (syntaxin 2)
